# Sudden cardiac death

Organism: Homo sapiens
Source: Human Phenotype Ontology gene annotations

The heart suddenly and unexpectedly stops beating resulting in death within a short time period (generally within 1 h of symptom onset).

Genes with this phenotype in their diseases (101):
- ABCA12 (ATP binding cassette subfamily A member 12): Harlequin ichthyosis (ORPHA:457, occasional)
- ABCC6 (ATP binding cassette subfamily C member 6): Pseudoxanthoma elasticum (ORPHA:758, occasional)
- ABCG5 (ATP binding cassette subfamily G member 5): Homozygous familial hypercholesterolemia (ORPHA:391665, frequent)
- ABCG8 (ATP binding cassette subfamily G member 8): Homozygous familial hypercholesterolemia (ORPHA:391665, frequent)
- ACAD9 (acyl-CoA dehydrogenase family member 9): Acyl-CoA dehydrogenase 9 deficiency (ORPHA:99901, occasional)
- ACADVL (acyl-CoA dehydrogenase very long chain): very long chain acyl-CoA dehydrogenase deficiency (OMIM:201475)
- AGK (acylglycerol kinase): Sengers syndrome (OMIM:212350, 1/2)
- AKT1 (AKT serine/threonine kinase 1): Proteus syndrome (ORPHA:744, occasional)
- ALG10B (ALG10 alpha-1,2-glucosyltransferase B): long QT syndrome 2 (OMIM:613688, 2/5)
- ANK2 (ankyrin 2): cardiac arrhythmia, ankyrin-B-related (OMIM:600919, 3/25)
- APOB (apolipoprotein B): Homozygous familial hypercholesterolemia (ORPHA:391665, frequent)
- BAZ1B (bromodomain adjacent to zinc finger domain 1B): Williams syndrome (ORPHA:904, occasional)
- BUD23 (BUD23 rRNA methyltransferase and ribosome maturation factor): Williams syndrome (ORPHA:904, occasional)
- CACNA1C (calcium voltage-gated channel subunit alpha1 C): Brugada syndrome 3 (OMIM:611875); long QT syndrome 8 (OMIM:618447, 1/8)
- CACNA2D1 (calcium voltage-gated channel auxiliary subunit alpha2delta 1): Congenital short QT syndrome (ORPHA:51083, occasional)
- CALM1 (calmodulin 1): catecholaminergic polymorphic ventricular tachycardia 4 (OMIM:614916, 2/13)
- CASQ2 (calsequestrin 2): catecholaminergic polymorphic ventricular tachycardia 1 (OMIM:604772, 12/16)
- CLCF1 (cardiotrophin like cytokine factor 1): Crisponi syndrome (ORPHA:1545, very frequent)
- CLIP2 (CAP-Gly domain containing linker protein 2): Williams syndrome (ORPHA:904, occasional)
- CPT1A (carnitine palmitoyltransferase 1A): Carnitine palmitoyl transferase 1A deficiency (ORPHA:156, occasional)
- CRLF1 (cytokine receptor like factor 1): Crisponi syndrome (ORPHA:1545, very frequent)
- CSRP3 (cysteine and glycine rich protein 3): hypertrophic cardiomyopathy 12 (OMIM:612124, 2/8)
- DES (desmin): Desminopathy (ORPHA:98909, occasional)
- DNAJC19 (DnaJ heat shock protein family (Hsp40) member C19): 3-methylglutaconic aciduria type 5 (OMIM:610198)
- DNAJC30 (DnaJ heat shock protein family (Hsp40) member C30): Williams syndrome (ORPHA:904, occasional)
- DPP6 (dipeptidyl peptidase like 6): ventricular fibrillation, paroxysmal familial, 2 (OMIM:612956, occasional)
- DSC2 (desmocollin 2): arrhythmogenic right ventricular dysplasia 11 (OMIM:610476, 4/7)
- DSG2 (desmoglein 2): arrhythmogenic right ventricular dysplasia 10 (OMIM:610193, 1/8)
- DSP (desmoplakin): arrhythmogenic right ventricular dysplasia 8 (OMIM:607450, 2/11)
- DTNA (dystrobrevin alpha): left ventricular noncompaction 1 (OMIM:604169)
- EIF4H (eukaryotic translation initiation factor 4H): Williams syndrome (ORPHA:904, occasional)
- ELN (elastin): Williams syndrome (ORPHA:904, occasional)
- EMD (emerin): dilated cardiomyopathy 3C (OMIM:301163, 1/1); Emery-Dreifuss muscular dystrophy 1, X-linked (OMIM:310300); X-linked Emery-Dreifuss muscular dystrophy (ORPHA:98863, very rare)
- ENPP1 (ectonucleotide pyrophosphatase/phosphodiesterase 1): Pseudoxanthoma elasticum (ORPHA:758, occasional)
- EYA4 (EYA transcriptional coactivator and phosphatase 4): dilated cardiomyopathy 1J (OMIM:605362)
- FHL1 (four and a half LIM domains 1): X-linked Emery-Dreifuss muscular dystrophy (ORPHA:98863, very rare)
- FHOD3 (formin homology 2 domain containing 3): cardiomyopathy, familial hypertrophic, 28 (OMIM:619402, 11/68)
- FKBP6 (FKBP prolyl isomerase family member 6 (inactive)): Williams syndrome (ORPHA:904, occasional)
- FLNC (filamin C): hypertrophic cardiomyopathy 26 (OMIM:617047, 5/21)
- GNAI2 (G protein subunit alpha i2): ventricular tachycardia, familial (OMIM:192605)
- GPD1L (glycerol-3-phosphate dehydrogenase 1 like): Brugada syndrome 2 (OMIM:611777, occasional)
- GTF2I (general transcription factor IIi): Williams syndrome (ORPHA:904, occasional)
- GTF2IRD1 (GTF2I repeat domain containing 1): Williams syndrome (ORPHA:904, occasional)
- GTF2IRD2 (GTF2I repeat domain containing 2): Williams syndrome (ORPHA:904, occasional)
- GYS1 (glycogen synthase 1): Glycogen storage disease due to muscle and heart glycogen synthase deficiency (ORPHA:137625, occasional)
- HLA-B (major histocompatibility complex, class I, B): Giant cell arteritis (ORPHA:397, occasional); Stevens-Johnson syndrome (ORPHA:36426, occasional)
- HLA-DRB1 (major histocompatibility complex, class II, DR beta 1): Giant cell arteritis (ORPHA:397, occasional)
- IKZF1 (IKAROS family zinc finger 1): Stevens-Johnson syndrome (ORPHA:36426, occasional)
- JUP (junction plakoglobin): Naxos disease (OMIM:601214); Naxos disease (ORPHA:34217, occasional)
- KCNE1 (potassium voltage-gated channel subfamily E regulatory subunit 1): long QT syndrome 5 (OMIM:613695); Jervell and Lange-Nielsen syndrome 2 (OMIM:612347)
- KCNE2 (potassium voltage-gated channel subfamily E regulatory subunit 2): long QT syndrome 6 (OMIM:613693)
- KCNH2 (potassium voltage-gated channel subfamily H member 2): short QT syndrome type 1 (OMIM:609620); Congenital short QT syndrome (ORPHA:51083, occasional); long QT syndrome 2 (OMIM:613688, 2/5)
- KCNJ2 (potassium inwardly rectifying channel subfamily J member 2): Congenital short QT syndrome (ORPHA:51083, occasional)
- KCNQ1 (potassium voltage-gated channel subfamily Q member 1): short QT syndrome type 2 (OMIM:609621); long QT syndrome 1 (OMIM:192500, 1/6); Jervell and Lange-Nielsen syndrome 1 (OMIM:220400); 1 more
- KLHL24 (kelch like family member 24): cardiomyopathy, familial hypertrophic, 29, with polyglucosan bodies (OMIM:620236, 3/11)
- LDB3 (LIM domain binding 3): dilated cardiomyopathy 1C (OMIM:601493, 3/13)
- LDLR (low density lipoprotein receptor): Homozygous familial hypercholesterolemia (ORPHA:391665, frequent)
- LDLRAP1 (low density lipoprotein receptor adaptor protein 1): Homozygous familial hypercholesterolemia (ORPHA:391665, frequent)
- LEMD2 (LEM domain nuclear envelope protein 2): cataract 46 juvenile-onset (OMIM:212500, 5/19)
- LIMK1 (LIM domain kinase 1): Williams syndrome (ORPHA:904, occasional)
- LMNA (lamin A/C): Familial dilated cardiomyopathy with conduction defect due to LMNA mutation (ORPHA:300751, frequent); Emery-Dreifuss muscular dystrophy 2, autosomal dominant (OMIM:181350); dilated cardiomyopathy 1A (OMIM:115200, 9/40); 2 more
- LRP6 (LDL receptor related protein 6): coronary artery disease, autosomal dominant 2 (OMIM:610947)
- METTL27 (methyltransferase like 27): Williams syndrome (ORPHA:904, occasional)
- MYBPC3 (myosin binding protein C3): hypertrophic cardiomyopathy 4 (OMIM:115197, 35/293)
- MYH7 (myosin heavy chain 7): Ebstein malformation of the tricuspid valve (ORPHA:1880, occasional); dilated cardiomyopathy 1S (OMIM:613426, 6/23)
- MYL2 (myosin light chain 2): hypertrophic cardiomyopathy 10 (OMIM:608758, 2/7)
- MYL3 (myosin light chain 3): hypertrophic cardiomyopathy 8 (OMIM:608751)
- MYOZ2 (myozenin 2): hypertrophic cardiomyopathy 16 (OMIM:613838, 1/8)
- NCF1 (neutrophil cytosolic factor 1): Williams syndrome (ORPHA:904, occasional)
- NKX2-5 (NK2 homeobox 5): atrial septal defect 7 (OMIM:108900, 7/34)
- NUP155 (nucleoporin 155): atrial fibrillation, familial, 15 (OMIM:615770, 2/5)
- P4HA2 (prolyl 4-hydroxylase subunit alpha 2): Giant cell arteritis (ORPHA:397, occasional)
- PCSK9 (proprotein convertase subtilisin/kexin type 9): Homozygous familial hypercholesterolemia (ORPHA:391665, frequent)
- PGM1 (phosphoglucomutase 1): PGM1-congenital disorder of glycosylation (OMIM:614921, 2/19)
- PKP2 (plakophilin 2): arrhythmogenic right ventricular dysplasia 9 (OMIM:609040, 1/32)
- PPA2 (inorganic pyrophosphatase 2): sudden cardiac failure, infantile (OMIM:617222, 7/7)
- PRKAG2 (protein kinase AMP-activated non-catalytic subunit gamma 2): Wolff-Parkinson-White syndrome (OMIM:194200, 6/31)
- PTPN22 (protein tyrosine phosphatase non-receptor type 22): Giant cell arteritis (ORPHA:397, occasional)
- RBM20 (RNA binding motif protein 20): dilated cardiomyopathy 1DD (OMIM:613172, 1/5)
- RFC2 (replication factor C subunit 2): Williams syndrome (ORPHA:904, occasional)
- RRAGD (Ras related GTP binding D): Kidney tubulopathy-dilated cardiomyopathy syndrome (ORPHA:73224, frequent)
- RYR2 (ryanodine receptor 2): Cardiac Arrhythmias (OMIM:115000); catecholaminergic polymorphic ventricular tachycardia 1 (OMIM:604772, 12/16)
- SCN4B (sodium voltage-gated channel beta subunit 4): long QT syndrome 10 (OMIM:611819, 2/10)
- SCN5A (sodium voltage-gated channel alpha subunit 5): progressive familial heart block, type 1A (OMIM:113900); Brugada syndrome 1 (OMIM:601144); long QT syndrome 3 (OMIM:603830, 2/5)
- SGCD (sarcoglycan delta): dilated cardiomyopathy 1L (OMIM:606685, 4/7)
- SLC4A3 (solute carrier family 4 member 3): Congenital short QT syndrome (ORPHA:51083, occasional); short QT syndrome 7 (OMIM:620231)
- STX1A (syntaxin 1A): Williams syndrome (ORPHA:904, occasional)
- SYNE1 (spectrin repeat containing nuclear envelope protein 1): Autosomal dominant Emery-Dreifuss muscular dystrophy (ORPHA:98853, very rare)
- SYNE2 (spectrin repeat containing nuclear envelope protein 2): Autosomal dominant Emery-Dreifuss muscular dystrophy (ORPHA:98853, very rare)
- TBL2 (transducin beta like 2): Williams syndrome (ORPHA:904, occasional)
- TGFB3 (transforming growth factor beta 3): arrhythmogenic right ventricular dysplasia 1 (OMIM:107970, 1/11)
- TMEM270 (transmembrane protein 270): Williams syndrome (ORPHA:904, occasional)
- TMEM43 (transmembrane protein 43): arrhythmogenic right ventricular dysplasia 5 (OMIM:604400); Autosomal dominant Emery-Dreifuss muscular dystrophy (ORPHA:98853, very rare)
- TNNC1 (troponin C1, slow skeletal and cardiac type): dilated cardiomyopathy 1Z (OMIM:611879, 1/8)
- TNNI3 (troponin I3, cardiac type): cardiomyopathy, familial restrictive, 1 (OMIM:115210)
- TNNT2 (troponin T2, cardiac type): dilated cardiomyopathy 1D (OMIM:601494, 5/13)
- TPM1 (tropomyosin 1): hypertrophic cardiomyopathy 3 (OMIM:115196, 13/26)
- TRDN (triadin): catecholaminergic polymorphic ventricular tachycardia 1 (OMIM:604772, 12/16)
- TTN (titin): early-onset myopathy with fatal cardiomyopathy (OMIM:611705, 4/5)
- VPS37D (VPS37D subunit of ESCRT-I): Williams syndrome (ORPHA:904, occasional)
- WAS (WASP actin nucleation promoting factor): Wiskott-Aldrich syndrome (ORPHA:906, occasional)

Genes in whose patients this phenotype was looked for and not seen (5):
- GNB2 (G protein subunit beta 2): sick sinus syndrome 4 (OMIM:619464, 0/11)
- HCN4 (hyperpolarization activated cyclic nucleotide gated potassium channel 4): sick sinus syndrome 2, autosomal dominant (OMIM:163800, 0/7)
- KCNJ2 : short QT syndrome type 3 (OMIM:609622, 0/4)
- KCNQ1 : atrial fibrillation, familial, 3 (OMIM:607554, 0/16)
- TRIM63 (tripartite motif containing 63): hypertrophic cardiomyopathy 31 (OMIM:621270, 0/20)

Identifier: HP:0001645
Synonyms: Premature sudden cardiac death
Parent terms: is a Cardiac arrest; is a Sudden death
